TRIETHYLENETETRAMINE
Homo sapiens, DSigDB

Evidence: text mining of abstracts

Genes named with it (3):
- CP (ceruloplasmin): PMID 21757830, 24306314, 20221822, 21338455, 20417464, 22718296
- KSR1 (kinase suppressor of ras 1): PMID 20039796, 23141641, 23107506, 24265930, 24053020, 23078917
- SLC4A1 (solute carrier family 4 member 1 (Diego blood group)): PMID 22455587, 21987877, 23677665, 22718296, 24798599
